hsa-miR-3171
Homo sapiens, Harmonizome dataset TargetScan Predicted Nonconserved microRNA Targets

Link: http://www.targetscan.org/cgi-bin/targetscan/vert_70/targetscan.cgi?mirg=hsa-miR-3171
Set type: microRNA
Association: target gene-microRNA associations predicted using nonconserved miRNA seed sequences
Measurement: association by computational motif search

Genes (269):
RAP1A, RPL31, FLT4, TCAIM, REG4, CXADR, ZNF292, ADGRF1, ECM2, MKRN3, PRAMEF19, LOC391003, PLA2G4A, PPIL3, AASDH, ADAMTS9, ST7L, IFNA16, CNTNAP4, TNNI1, VEPH1, THAP10, F13B, IFNA14, GABRA5,
RALGAPA1, S1PR3, THSD7B, TSPAN32, ARMCX1, ZNF782, TAFA2, GSR, OIP5, PALS2, POLK, ADAM12, ESPL1, PHIP, ALKBH8, OCIAD1, UBR5, MAN1A2, RYR2, F13A1, C9orf72, HAS2, ZNF765, TRIQK, MAP1LC3B,
RASGEF1A, NCAPH, USP49, TMTC2, SCP2, AP1AR, ZNF140, PPM1A, PMAIP1, PTGER3, SCARA5, HS2ST1, HNRNPF, PDK3, PREX2, PLAAT3, TYW5, ZNF566, WIPI2, IRF4, MOB3B, MYRIP, ANGPTL2, CRLS1, PHKB,
FLT3, PIGM, NDUFA5, BCAR3, ROCK2, TMEM196, EPHA5, MED12L, STAU2, DTHD1, LOX, SCN11A, ERICH3, CERKL, WDR11, TRIM9, CCER1, SIM1, OPRK1, ZKSCAN4, ZNF215, MESD, ZNF714, ZSCAN20, ZNF605,
HPS3, SERPINB8, BRI3BP, C5orf47, JMJD7-PLA2G4B, ITIH2, SNX13, PLA2G4B, MAGI3, MORC4, LRP11, ARF6, TOX4, TRIM23, SACS, ZNF677, DLC1, TNK1, KBTBD3, DNAJB7, TRAPPC10, EIF3L, MTARC2, STBD1, DAZ3,
ZNF417, DAZ1, DAZ4, FILIP1L, CHN2, ZBTB2, DEF8, PWWP3B, SUN1, DAZ2, GAPVD1, PNO1, PNPT1, PGS1, YME1L1, SPDYA, ZNF280C, NCALD, SMARCAD1, RANBP6, NDUFS4, ZBTB5, TACR1, RALYL, PNPLA3,
REEP3, FAM222B, PSD2, CCNI2, GRK4, FAM120A, MCIDAS, CCDC121, MAPK6, SLC66A1LP, MUC21, ADAMTS2, ESF1, RNF212, ZNF407, ZNF586, VGLL2, PRDX6, DEFB127, NUDT21, CTHRC1, CPNE8, CNTNAP3B, PKIB, DIAPH3,
BRK1, MGA, TMOD2, GNG12, BTBD1, SLC71A1, GKN2, HNRNPDL, CREB5, DDIAS, ELAC1, C15orf61, ACTC1, AGO3, F8, TRIM68, BNIP3L, ZNF133, IGDCC4, LARP1B, RGS18, ENPP4, NEMF, MYL1, KLHL28,
TRA2A, ASPH, SETD2, ANXA4, UTP23, ZNF649, ZNF678, PDCD1LG2, PLXNA4, ZNF572, H3-5, AFG1L, DSG1, CEP63, FRYL, SLC38A1, PTS, BCLAF1, CYS1, FAM133A, LRRC8D, ENAM, RAD21, RSPO2, SOAT1,
CFL2, GRAMD2B, FIBIN, OSBPL8, GARIN4, LATS2, LILRB3, C15orf40, PCDH11X, PCNX1, UGT2A3, DTWD2, RGSL1, RNF213, LEMD3, INTS7, MOCS3, LCLAT1, MARF1, GATM, TRIM14, SRFBP1, WIPF3, SLC6A15, ELP1,
PHF12, SLC7A11, ZSCAN22, PRRC1, PCID2, PHYHIPL, RGS5, ADAM22, RNF149, PARPBP, TFPI, HAUS6, MAP7D3, RXRA, ATG10, SLC31A1, TRMT9B, HSH2D, KRTAP4-6
